# lethality throughout fetal growth and development, incomplete penetrance

Organism: Mus musculus
Source: Mouse Genome Informatics, Mammalian Phenotype annotations of single-gene genotypes

the appearance of lower than Mendelian ratios of organisms of a given genotype due to death of some, but not all of the organisms between the completion of organogenesis and birth (Mus: E14 to approximately E18.5)

Genes whose perturbation gives this phenotype (211):
- Yy1: Yy1<tm1Yshi>/Yy1<tm2Yshi> PMID:16611997
- Pdpn: Pdpn<tm1Acgg>/Pdpn<tm1Acgg> PMID:18265012
- Calr: Calr<tm1Mlk>/Calr<tm1Mlk> PMID:10085286
- Nfe2l1: Nfe2l1<tm1Ywk>/Nfe2l1<tm1Ywk> PMID:9501099
- Srsf10: Srsf10<tm1Jalm>/Srsf10<tm1Jalm> PMID:19386262
- Chd2: Chd2<Gt(RRBO46)Byg>/Chd2<Gt(RRBO46)Byg> PMID:18386809
- Rtl1: Rtl1<tm1Fuis>/Rtl1<+> PMID:18176565
- Cbl: Cbl<tm2Wlan>/Cbl<tm2Wlan> PMID:16211006
- Fras1: Fras1<tm1Chpk>/Fras1<tm1Chpk> PMID:12766770
- Cul4b: Cul4b<tm1.1Yxg>/Cul4b<+> PMID:22606329
- Lig4: Lig4<tm1Fwa>/Lig4<tm1Fwa> PMID:9823897
- Klf3: Klf3<m1Cmhd>/Klf3<+> PMID:23874215
- Pth1r: Pth1r<tm1Hmk>/Pth1r<tm1Hmk> PMID:8662561
- Traf2: Traf2<tm1Mak>/Traf2<tm1Mak> PMID:9390694
- Sp2: Sp2<tm1Sus>/Sp2<tm1Sus> PMID:20221402
- Tctn3: Tctn3<tm1.2Blnw>/Tctn3<tm1.2Blnw> PMID:28800946
- Por: Por<tm1Cbk>/Por<+> PMID:11742006
- Sar1b: Sar1b<em1Emle>/Sar1b<em1Emle> PMID:33964306
- Shh (sonic hedgehog signaling molecule): Shh<tm6Amc>/Shh<tm6Amc> PMID:18272593
- Gnb1: Gnb1<Gt(prvSStrap)4B8Yiw>/Gnb1<Gt(prvSStrap)4B8Yiw> PMID:20186915
- Phf13: Phf13<Gt(XB691)Byg>/Phf13<Gt(XB691)Byg> PMID:21852425
- Cxcl12: Cxcl12<tm1Tng>/Cxcl12<tm1Tng> PMID:8757135
- Bud23: Bud23<em1Asil>/Bud23<+> PMID:31939735
- Ift140: Ift140<cauli>/Ift140<cauli> PMID:23469164
- Fbxl20: Fbxl20<tm1Seto>/Fbxl20<tm1Seto> PMID:17803915
- Shox2: Shox2<tm4.1Ypc>/Shox2<tm4.1Ypc> PMID:23620086
- Csgalnact1: Csgalnact1<tm1.1Migar>/Csgalnact1<tm1.1Migar> PMID:30459452
- Tfpi: Tfpi<tm1Gjb>/Tfpi<tm1Gjb> PMID:9819035
- Scn1a: Scn1a<em1Anord>/Scn1a<em1Anord> PMID:33910599
- Mirc5: Mirc5<tm1Jae>/Mirc5<tm1Jae> PMID:21844366
- Trpm6: Trpm6<tm1.1Rws>/Trpm6<tm1.1Rws> PMID:19692351
- Tal1: Tal1<tm1Por>/Tal1<tm1Por> PMID:18550854
- Bag6: Bag6<tm1Pmc>/Bag6<tm1Pmc> PMID:16287848
- Vcan: Vcan<em1Hwat>/Vcan<em1Hwat> PMID:31669737
- Adam17: Adam17<tm1Imx>/Adam17<tm1Imx> PMID:20976179
- Prkd1: Prkd1<tm1.1Daca>/Prkd1<tm1.1Daca> PMID:20819079
- Btbd7: Btbd7<tm1.1Kmy>/Btbd7<tm1.1Kmy> PMID:28506999
- Maz: Maz<em#Mhll>/Maz<em#Mhll> PMID:29432158; Maz<em#Mhll>/Maz<+> PMID:29432158
- Erbb3: Erbb3<tm1.1Dwt>/Erbb3<tm1.1Dwt> PMID:19690388
- Pik3cb: Pik3cb<tm1.1Ehi>/Pik3cb<tm1.1Ehi> PMID:18780892
- Pon3: Pon3<tm1Tigm>/Pon3<tm1Tigm> PMID:21952037
- Lrp1 (low density lipoprotein receptor-related protein 1): Lrp1<tm3Ajmr>/Lrp1<tm3Ajmr> PMID:16382151
- Wiz: Wiz<em1Ccpcz>/Wiz<em1Ccpcz> PMID:34150743
- Chst14: Chst14<tm1.1Msch>/Chst14<tm1.1Msch> PMID:23360803
- Jag1: Jag1<Ndr>/Jag1<Ndr> PMID:29162437
- Clxn (calaxin): Clxn<tm1.1Osb>/Clxn<tm1.1Osb> PMID:31240264
- Fes: Fes<tm1Mcs>/Fes<tm1Mcs> PMID:11021537
- Arf6: Arf6<tm1Yaka>/Arf6<tm1Yaka> PMID:16880525
- Cc2d2a: Cc2d2a<tm1Asw>/Cc2d2a<tm1Asw> PMID:24947469
- Gskip: Gskip<tm1.2Ekn>/Gskip<tm1.2Ekn> PMID:26582204
- Mks1: Mks1<tm1a(EUCOMM)Wtsi>/Mks1<tm1a(EUCOMM)Wtsi> PMID:23454480
- Tsc2: Tsc2<tm1Mjg>/Tsc2<tm1Mjg> PMID:17245776
- Sinhcaf: Sinhcaf<tm1.2Hmd>/Sinhcaf<tm1.2Hmd> PMID:30070635
- Ift88: Ift88<cbbs>/Ift88<cbbs> PMID:19036983
- Aip: Aip<tm1Bra>/Aip<tm1Bra> PMID:17916558
- Crebbp: Crebbp<tm1Reck>/Crebbp<+> PMID:14517255
- Heg1: Heg1<tm1Mlkn>/Heg1<tm1Mlkn> PMID:19151727
- Ep300: Ep300<tm1Reck>/Ep300<+> PMID:14517255
- Igf2r: Igf2r<tm2Arge>/Igf2r<+> PMID:8806828; Igf2r<tm1Arge>/Igf2r<+> PMID:8806828
- Capn2: Capn2<tm1Tcs>/Capn2<tm1Tcs> PMID:21791606
- Ryr2: Ryr2<tm2Amks>/Ryr2<tm2Amks> PMID:18483626
- Hs6st1: Hs6st1<tm1Kkm>/Hs6st1<tm1Kkm> PMID:17405882
- Creb1: Creb1<tm3.1Gsc>/Creb1<tm3.1Gsc> PMID:21408140
- Htt: Htt<tm1Mem>/Htt<tm7Mem> PMID:9398841
- Slx4: Slx4<tm1a(EUCOMM)Wtsi>/Slx4<tm1a(EUCOMM)Wtsi> PMID:21240276
- B9d1 (B9 protein domain 1): B9d1<tm1a(EUCOMM)Wtsi>/B9d1<tm1a(EUCOMM)Wtsi> PMID:21763481
- Egfr (epidermal growth factor receptor): Egfr<Wa5>/Egfr<Wa5> PMID:15366372; Egfr<tm1Wag>/Egfr<tm1Wag> PMID:7618085
- Sirt1: Sirt1<tm1.1Cxd>/Sirt1<tm1.1Cxd> PMID:18835033
- Chrd (chordin): Chrd<tm1Emdr>/Chrd<tm1Emdr> PMID:12810603
- Gata1: Gata1<tm5(GATA3)Sho>/Gata1<+> PMID:9576834
- Cacna1c: Cacna1c<tm1Itl>/Cacna1c<tm1Itl> PMID:21216955
- Wnt1: Wnt1<tm1Mrc>/Wnt1<tm1Mrc> PMID:2202907
- Ovol1: Ovol1<tm1Efu>/Ovol1<tm1Efu> PMID:17049212
- Pole4: Pole4<tm1(KOMP)Vlcg>/Pole4<tm1(KOMP)Vlcg> PMID:29754823
- Pcsk6: Pcsk6<tm1Rob>/Pcsk6<tm1Rob> PMID:10809672
- Nuak2: Nuak2<tm1Esu>/Nuak2<tm1Esu> PMID:18307533
- Tll1: Tll1<tm1Dgr>/Tll1<tm1Dgr> PMID:10331975
- Ggcx: Ggcx<tm1Dgi>/Ggcx<tm1Dgi> PMID:17327402
- Cdkn1c: Cdkn1c<tm1Bbd>/Cdkn1c<tm1Bbd> PMID:9136926; Cdkn1c<tm1Kat>/Cdkn1c<tm1Kat> PMID:10731669; Cdkn1c<tm1Sje>/Cdkn1c<tm1Sje> PMID:9144284; 3 more
- Ate1: Ate1<tm1Akas>/Ate1<tm1Akas> PMID:18948421
- Npm1: Npm1<tm1Ppp>/Npm1<+> PMID:16007073
- Bicc1: Bicc1<tm1Emdr>/Bicc1<tm1Emdr> PMID:20215348
- Ssbp3: Ssbp3<Tg(SOD1)1Hssk>/Ssbp3<Tg(SOD1)1Hssk> PMID:15857913
- Smg9: Smg9<em1(IMPC)J>/Smg9<em1(IMPC)J> PMID:27018474
- Asxl1: Asxl1<tm1.1Mjxu>/Asxl1<tm1.1Mjxu> PMID:24255920
- Srebf1: Srebf1<tm1Jdh>/Srebf1<tm1Jdh> PMID:9329978
- Tgfbr3: Tgfbr3<tm1Stv>/Tgfbr3<tm1Stv> PMID:12773577
- Dock1: Dock1<tm1.1Ysfk>/Dock1<tm1.1Ysfk> PMID:20829512
- Gdf1: Gdf1<tm1Sjl>/Gdf1<tm1Sjl> PMID:10700179
- Nfat5 (nuclear factor of activated T cells 5): Nfat5<tm1Rao>/Nfat5<tm1Rao> PMID:14983020; Nfat5<tm1Skc>/Nfat5<tm1Skc> PMID:21765887
- Nek7 (NIMA (never in mitosis gene a)-related expressed kinase 7): Nek7<tm1Mot>/Nek7<tm1Mot> PMID:20473324
- Foxb1: Foxb1<tm1Blh>/Foxb1<tm1Blh> PMID:9118797
- F2: F2<tm1Jes>/F2<tm1Jes> PMID:9636196
- F11r: F11r<Gt(KST235)Byg>/F11r<Gt(KST235)Byg> PMID:16809549
- Pdgfb: Pdgfb<tm1Cbet>/Pdgfb<tm1Cbet> PMID:7958863
- Mgat2 (mannoside acetylglucosaminyltransferase 2): Mgat2<tm1.1Jxm>/Mgat2<tm1.1Jxm> PMID:11805078
- Rai1: Rai1<tm1Jrl>/Rai1<tm1Jrl> PMID:15746153
- Trio: Trio<tm1Mst>/Trio<tm1Mst> PMID:11050238
- Fgf15 (fibroblast growth factor 15): Fgf15<tm1Sms>/Fgf15<tm1Sms> PMID:15789410
- Trp53: Trp53<tm2.1Snj>/Trp53<tm2.1Snj> PMID:21127973
- Pitx2 (paired-like homeodomain transcription factor 2): Pitx2<tm1Jfm>/Pitx2<tm1Jfm> PMID:10499585; Pitx2<tm1Jfm>/Pitx2<tm2Jfm> PMID:11493526; Pitx2<tm1Jfm>/Pitx2<tm2.1Jfm> PMID:11493526
- Zfp57 (zinc finger protein 57): Zfp57<tm1.1Xjli>/Zfp57<tm1.1Xjli> PMID:18854139
- Inpp5e: Inpp5e<tm1.2Ssch>/Inpp5e<tm1.2Ssch> PMID:19668215
- Scrib (scribbled planar cell polarity): Scrib<tm1.2Geno>/Scrib<tm1.2Geno> PMID:22586490
- Gja1: Gja1<tm8.1Kwi>/Gja1<+> PMID:18003637
- Lgr4: Lgr4<tm1.2Knis>/Lgr4<tm1.2Knis> PMID:16785743; Lgr4<tm1.2Knis>/Lgr4<tm1.2Knis> PMID:21523854
- Larp7: Larp7<tm1Ymat>/Larp7<tm1Ymat> PMID:23154982
- Rxra: Rxra<tm1.1Pcn>/Rxra<tm1.1Pcn> PMID:19255444
- Myh10: Myh10<tm6(Myh9/GFP)Rsad>/Myh10<tm6(Myh9/GFP)Rsad> PMID:17519229; Myh10<ehc>/Myh10<ehc> PMID:29084269
- Angptl4: Angptl4<tm1Vlcg>/Angptl4<tm1Vlcg> PMID:21832056
- Crk: Crk<tm1.1Cur>/Crk<tm1.1Cur> PMID:16880535
- Sumo1: Sumo1<Gt(RRQ016)Byg>/Sumo1<+> PMID:16990542; Sumo1<Gt(RRQ016)Byg>/Sumo1<Gt(RRQ016)Byg> PMID:16990542
- Sav1: Sav1<tm1Dlim>/Sav1<tm1Dlim> PMID:18369314
- Patz1: Patz1<tm1Pchi>/Patz1<tm1Pchi> PMID:22886576
- Mrtfb: Mrtfb<Gt(RRJ478)Byg>/Mrtfb<Gt(RRJ478)Byg> PMID:17183527
- Abca1: Abca1<tm1Wpfl>/Abca1<tm1Wpfl> PMID:10980140
- Fbxw8 (F-box and WD-40 domain protein 8): Fbxw8<tm1Kei>/Fbxw8<tm1Kei> PMID:16880526
- Fgfrl1: Fgfrl1<tm1.1Ptew>/Fgfrl1<tm1.1Ptew> PMID:19383940
- Gfus: Gfus<tm1Jbl>/Gfus<tm1Jbl> PMID:12186857
- Kitl: Kitl<Sl-gb>/Kitl<Sl-gb> PMID:12242245
- Ltbp1: Ltbp1<tm1Veto>/Ltbp1<tm1Veto> PMID:17804598; Ltbp1<tm2Veto>/Ltbp1<tm2Veto> PMID:17804598
- Emb: Emb<tm1Heij>/Emb<tm1Heij> PMID:38318368
- Ski: Ski<tm1Cco>/Ski<tm1Cco> PMID:9284043
- Daam1: Daam1<Gt(RRT390)Byg>/Daam1<Gt(RRT390)Byg> PMID:21177343
- Maf: Maf<tm1Glm>/Maf<tm1Glm> PMID:10097114
- Pax2: Pax2<1Neu>/Pax2<+> PMID:14603255; Pax2<M1Bpb>/Pax2<M1Bpb> PMID:20221250
- Th: Th<tm1Tna>/Th<tm1Tna> PMID:7592982; Th<tm1Rpa>/Th<tm1Rpa> PMID:7715703; Th<tm2Rpa>/Th<tm2Rpa> PMID:7715703
- Gjb5: Gjb5<tm1Kwi>/Gjb5<tm1Kwi> PMID:17961533
- Foxj1: Foxj1<tm1Bph>/Foxj1<tm1Bph> PMID:9739041; Foxj1<tm1Bph>/Foxj1<tm1Bph> PMID:16325766
- Apc: Apc<Min>/Apc<tm1Tno> PMID:20084116
- Brca2: Brca2<tm1Kamc>/Brca2<tm1Kamc> PMID:11861370
- Igf2: Igf2<tm1Rob>/Igf2<+> PMID:9389646
- Hsd17b2: Hsd17b2<tm1Mpo>/Hsd17b2<tm1Mpo> PMID:18048640
- Stim1: Stim1<tm3Ics>/Stim1<+> PMID:30576443
- Cd274: Cd274<tm1Igu>/Cd274<+> PMID:16027236
- Stx1a: Stx1a<tm1Gwz>/Stx1a<tm1Gwz> PMID:18713622
- Fgfr1: Fgfr1<tm4Jrt>/Fgfr1<tm4Jrt> PMID:9694798; Fgfr1<tm4.1Sor>/Fgfr1<tm4.1Sor> PMID:16421190
- Jarid2 (jumonji and AT-rich interaction domain containing 2): Jarid2<jumonji>/Jarid2<jumonji> PMID:7758946
- Gata2: Gata2<tm2(Gata2)Jeng>/Gata2<tm2(Gata2)Jeng> PMID:18233958
- Aco1: Aco1<tm1Mwh>/Aco1<tm1Mwh> PMID:15208438
- Sall4: Sall4<tm1Yam>/Sall4<+> PMID:19476507
- Cop1: Cop1<Gt(XR0653)Wtsi>/Cop1<Gt(XR0653)1.1Wtsi> PMID:21403399
- Cxcr4: Cxcr4<tm1Yzo>/Cxcr4<tm1Yzo> PMID:9634238
- Hexim1: Hexim1<tm1Maqs>/Hexim1<tm1Maqs> PMID:15172687; Hexim1<Gt(XB322)Byg>/Hexim1<Gt(XB322)Byg> PMID:18079413
- Hes1: Hes1<tm1Fgu>/Hes1<tm1Fgu> PMID:8543157
- Ddc: Ddc<tm1Umon>/Ddc<tm1Umon> PMID:28973165
- Socs3: Socs3<tm1Jni>/Socs3<tm1Jni> PMID:10490101
- Prdm1: Prdm1<tm1.1Clme>/Prdm1<tm1.1Liz> PMID:19737919
- Hoxa13: Hoxa13<Hd>/Hoxa13<Hd> PMID:5519671; Hoxa13<Hd>/Hoxa13<+> PMID:5519671
- Oxsr1: Oxsr1<tm1.1Arte>/Oxsr1<tm1.1Arte> PMID:20091762
- Phactr4: Phactr4<humdy>/Phactr4<humdy> PMID:17609112
- Ptch1: Ptch1<tm1Zim>/Ptch1<+> PMID:9585239; Ptch1<dl>/Ptch1<tm1Mps> PMID:23897749
- Rad50: Rad50<tm2Jpt>/Rad50<tm2Jpt> PMID:12208847
- Fryl: Fryl<tm1b(KOMP)Wtsi>/Fryl<tm1b(KOMP)Wtsi> PMID:29539633
- Atp7a: Atp7a<Mo-dp>/Y
- Vezf1: Vezf1<tm1Stmn>/Vezf1<+> PMID:15882861
- Pax3: Pax3<Sp-2H>/Pax3<Sp-2H> PMID:9344762
- Foxp1: Foxp1<tm1Eem>/Foxp1<tm1Eem> PMID:15342473
- Bmp4: Bmp4<tm1.1Jlch>/Bmp4<tm2Blh> PMID:16624858
- Ptpn9: Ptpn9<tm1Dny>/Ptpn9<tm1Dny> PMID:16330817
- Rad9b (RAD9 checkpoint clamp component B): Rad9b<tm1Lieb>/Rad9b<+> PMID:20842695
- Wdr11: Wdr11<Gt(Ayu21-KBW205)Imeg>/Wdr11<Gt(Ayu21-KBW205)Imeg> PMID:29263200
- Clec1b: Clec1b<tm1.1Ksi>/Clec1b<+> PMID:20525685; Clec1b<tm1.1Ksi>/Clec1b<tm1.1Ksi> PMID:20525685
- Birc6: Birc6<tm1Nai>/Birc6<tm1Nai> PMID:15300255
- Cdc42ep1: Cdc42ep1<tm1Yxz>/Cdc42ep1<tm1Yxz> PMID:24451259
- mt-Rnr2: mt-Rnr2<m1Dwa> PMID:11106380
- Ybx1: Ybx1<tm1Ley>/Ybx1<tm1Ley> PMID:15899865
- Chd7: Chd7<Coa1>/Chd7<+> PMID:22658483
- Pdgfra: Pdgfra<tm2Sor>/Pdgfra<tm2Sor> PMID:9226440; Pdgfra<tm1Sor>/Pdgfra<tm1Sor> PMID:9226440; Pdgfra<tm10(Pdgfra/tor)Sor>/Pdgfra<tm10(Pdgfra/tor)Sor> PMID:12748302
- Rap1b: Rap1b<tm1Gwht>/Rap1b<tm1Gwht> PMID:15696195
- Fkbp1a: Fkbp1a<tm1Zuk>/Fkbp1a<tm1Zuk> PMID:9461216
- Kdm4b: Kdm4b<tm1a(EUCOMM)Wtsi>/Kdm4b<tm1a(EUCOMM)Wtsi> PMID:33232677
- Ghitm: Ghitm<em1Ltk>/Ghitm<em1Ltk> PMID:35715207
- Nedd4: Nedd4<tm2Bros>/Nedd4<tm2Bros> PMID:20159449
- Cpap: Cpap<tm1a(EUCOMM)Wtsi>/Cpap<tm1a(EUCOMM)Wtsi> PMID:23166506
- Chtop: Chtop<tm1a(EUCOMM)Wtsi>/Chtop<tm1a(EUCOMM)Wtsi> PMID:29539633
- Foxq1: Foxq1<tm1Wen>/Foxq1<tm1Wen> PMID:18544931
- Galnt1 (polypeptide N-acetylgalactosaminyltransferase 1): Galnt1<tm1.1Jxm>/Galnt1<tm1.1Jxm> PMID:25615642
- Kdm2b: Kdm2b<tm1Nobu>/Kdm2b<tm1Nobu> PMID:21220025
- Apaf1: Apaf1<tm1Mak>/Apaf1<tm1Mak> PMID:9753321
- Rapgef2: Rapgef2<tm1.1Hous>/Rapgef2<tm1.1Hous> PMID:20595512
- Uggt1: Uggt1<Gt(RST539)Byg>/Uggt1<Gt(RST539)Byg> PMID:16307915
- Tcf7l1: Tcf7l1<tm1.1Bjme>/Tcf7l1<tm1.1Bjme> PMID:22573616
- Senp1: Senp1<Gt(XG001)Byg>/Senp1<Gt(XG001)Byg> PMID:17981124
- Pdgfrb: Pdgfrb<tm1Sor>/Pdgfrb<tm1Sor> PMID:7958864; Pdgfrb<tm2Sor>/Pdgfrb<tm2Sor> PMID:7958864
- Ddx3x: Ddx3x<tm1.2Lyou>/Ddx3x<+> PMID:27179789
- Pierce1: Pierce1<Gt(OST3440)Lex>/Pierce1<Gt(OST3440)Lex> PMID:27305836
- Ptk2: Ptk2<tm1Heen>/Ptk2<tm1Heen> PMID:19776009
- Tgfb1: Tgfb1<tm1N>/Tgfb1<tm1N> PMID:7600998
- Sos1: Sos1<tm1.2Rak>/Sos1<tm1.2Rak> PMID:21041952
- Zfpm1: Zfpm1<tm1.1Geab>/Zfpm1<tm1.1Geab> PMID:19927129
- Flrt2: Flrt2<tm1Rob>/Flrt2<tm1Rob> PMID:21350012
- Plod2: Plod2<tm1.1Krako>/Plod2<tm1.1Krako> PMID:39088537
- Egfl7: Egfl7<Gt(OST80956)Lex>/Egfl7<Gt(OST80956)Lex> PMID:17626061; Egfl7<tm1Wye>/Egfl7<tm1Wye> PMID:17626061
- Sod2: Sod2<tm1Cje>/Sod2<tm1Cje> PMID:11677043
- Ndst1: Ndst1<tm1Ekf>/Ndst1<tm1Ekf> PMID:10852901
- Carm1: Carm1<tm1Mtb>/Carm1<tm1Mtb> PMID:12756295
- Actc1: Actc1<tm1Jll>/Actc1<tm1Jll> PMID:9114002
- Flna: Flna<tm1.2Caw>/Y PMID:17172441
- Csnk1d: Csnk1d<tm1.1Drw>/Csnk1d<tm1.1Drw> PMID:19414593
- Pkd1: Pkd1<tm2Jzh>/Pkd1<tm2Jzh> PMID:11689485; Pkd1<tm2Jzh>/Pkd1<tm2Jzh> PMID:18385665; Pkd1<tm1Ggg>/Pkd1<tm1Ggg> PMID:20862291; 1 more
- F2r (coagulation factor II thrombin receptor): F2r<tm2Cgh>/F2r<tm2Cgh> PMID:20152175
- Tle3: Tle3<tm1Jcc>/Tle3<tm1Jcc> PMID:22434868
- Pds5b: Pds5b<tm1Jmi>/Pds5b<tm1Jmi> PMID:17652350
- Pogz: Pogz<tm1.2Jrk>/Pogz<tm1.2Jrk> PMID:29898395
- Zfp36l3: Zfp36l3<tm1Pjb>/Y PMID:26952984
- Ube2l3: Ube2l3<m1Hrb>/Ube2l3<m1Hrb> PMID:8901595
- Mirc55: Mirc55<tm1.1Cjku>/Mirc55<tm1.1Cjku> PMID:18987025
- Etv5: Etv5<sco>/Etv5<sco> PMID:24204802
- Rpl5: Rpl5<Skax23-Jus>/Rpl5<+> PMID:34464976
- Rce1 (Ras converting CAAX endopeptidase 1): Rce1<tm1Kim>/Rce1<tm1Kim> PMID:10085069

Identifier: MP:0011109
Synonyms: lethality throughout foetal growth and development, incomplete penetrance; partial lethality throughout fetal growth and development; partial lethality throughout foetal growth and development
Parent terms: is a lethality throughout fetal growth and development; is a lethality during fetal growth through weaning, incomplete penetrance
